hsa-miR-4803
Homo sapiens, DIANA-TarBase v9

Targets supported by HITS-CLIP (2):
- ITM2B (integral membrane protein 2B)
- COPS3 (COP9 signalosome subunit 3)
